# CAMK1B (pregnancy up-regulated nonubiquitous CaM kinase)

Organism: Homo sapiens
Source: KEA3, The Kinase Library library
Content: substrates predicted from peptide-array kinase motifs

Predicted substrates (825):
CDCA2, RUBCN, REPS1, NHS, CARD11, KATNIP, INAVA, PDE11A, CRACDL, TRIM17, EXOC3L4, APTX, ARHGEF19, SYNE2, TMEM9B, FMNL1, CDKN1C, PHF2, LIMCH1, TOP2A, BLTP1, DSP, MIIP, GAS2L1, MVD,
SAXO6, TBC1D9, RSBN1, FOXP1, RAB3GAP1, TP53BP2, TMEM200A, NCOA1, LEMD3, SLK, CTDP1, JADE3, SETX, RIN1, PHLDB1, PRRC2A, GPR15, ARID5B, NIFK, ARHGEF26, PPP1R13B, PKLR, NCOA6, TOR4A, HIRA,
CHD3, INTS1, VPS50, AKAP5, ATAD2, BCL9L, BOD1L1, IFI16, MINDY4, HLCS, ARHGAP39, EHBP1L1, CHD1, PDE3B, RBM8A, PFKFB2, BEST1, CCAR2, ARHGAP22, MICALL1, TAB2, PLEC, LYAR, FASN, ATP1A1,
CTR9, EIF4EBP2, INCENP, HMGXB4, MYBPC3, RGS3, RASSF1, SLC66A2, SENP7, PLEKHG3, TWIST1, PRPF38B, PIANP, NFKB1, DOCK5, GOLGA3, CGB3, SYMPK, APOBEC3G, RALY, RABEP1, ANKRD34A, NUMBL, PCIF1, SUPT6H,
NELFA, PDE4B, WDR81, MARCHF7, HMGN1, SGO2, ORAI1, RAPGEF6, GTF3C1, SP100, SYTL1, SRRM2, NCAPH, WNK1, TMED8, VANGL1, STX1A, PRKD1, MICAL3, KCTD15, MPZ, MAD1L1, ZNF462, DUSP9, CASP6,
TATDN2, HIPK2, KLC2, MAP4K5, EXOC2, PRICKLE2, ATF7, PYGL, RPH3A, CDC42BPA, CDK18, PPFIBP1, TBC1D30, SLC20A1, SSTR5, SNX12, NCBP1, ALPK3, PDE3A, MAP4K4, AICDA, PKD1, MACF1, OSBPL11, RIMS3,
KCNK9, TERF2IP, ZNF106, PHETA1, PROX1, UCK2, FRMPD3, YJU2B, AEBP2, GPATCH2, HNF4A, PRKAR1B, PHRF1, TTC14, EVL, CAMKK2, RALGAPA2, VPS35, CYS1, YLPM1, ARHGEF12, CDKN1A, H2BC3, EEF1G, PI4KB,
FBP1, EVI5, SASH3, GLI3, GON4L, GATA3, DDX20, ATF7IP, KCNK5, TMEM169, STAR, FHOD1, FHIP1B, LILRB3, UNKL, PTPDC1, SLC7A6OS, TAF15, RBM5, ARHGAP27, NFXL1, PBRM1, LARP4B, ZNF318, TNFRSF11A,
PIMREG, CRYBG1, GEMIN2, RPL28, HMBOX1, MAP7D3, TMEM100, TRIM7, RGS12, KIF4A, MLPH, EHBP1, FHOD3, CFTR, TJP3, RPL27A, POU5F1, NCK2, SRSF2, RCSD1, ZDHHC5, KIF27, ESR1, MAP3K7, LMO7,
RGS18, COL16A1, BRD1, S1PR1, PATJ, TRAPPC10, TRA2B, USP36, ATF1, KLHDC7B, GDPD5, DCLRE1C, SLC18B1, SPIRE2, SENP2, SALL3, TLN1, PLXDC2, TPH1, IRS1, GTF2I, HIVEP1, URI1, KCNH2, MARK4,
SPN, JPH2, NUDC, ZNF687, HSD17B11, ZNF337, JPH1, RNF111, NOP56, PPP1R8, LLGL2, CTDSPL2, LRCH3, NUMB, FRY, SHE, ANKRD34B, SLA, MYH15, DMAP1, CDK13, SH3RF3, SYT17, BRCA1, IRF2BPL,
KCTD5, TTN, PARD3B, KDM3A, ZFP36L2, EIF2S1, CDK9, SLC8B1, PKD2, HEXD, SQSTM1, PPP1R12A, CACNA1C, HECW2, SMCHD1, KRTCAP3, MTMR10, PDE4C, CAMSAP2, PPIP5K2, HECTD1, LURAP1, STK11IP, OBSCN, CDX1,
WDR62, SPECC1, IRS2, TOMM34, WT1, SAMSN1, THRAP3, KDM3B, DAPK2, FLII, RAP1B, HNRNPU, KIF23, AQP2, CAMK2A, LATS2, RBM34, SETD1A, RPTOR, ALDH1A3, MORC3, HERC4, EOMES, ISYNA1, HEXIM1,
ARHGAP21, EIF4G1, GTSE1, DVL2, SLC20A2, UTP18, PLIN5, SH2B3, BRWD1, DUSP7, RARG, PHACTR2, RAPGEF2, BBX, SIK2, MGA, TRA2A, STK11, CLN3, KIF2A, PHF20, RUNDC3A, PDLIM5, PLEKHG1, STARD8,
HBP1, SMARCAD1, CLK1, SRSF10, USP34, PIP5K1C, GPSM2, MAST2, LIMK2, PHF14, MLLT3, CRYBG3, KIAA1217, PCDH12, ABLIM3, CDK12, SMC5, GPR174, RIPOR2, TRMT5, EPPK1, SYN1, LRRC1, BAHD1, BRWD3,
TBC1D14, LRPAP1, RNF19A, PHC2, SLX9, BCOR, CUX1, ZFR, CERK, CD163L1, SCAF1, PABIR2, FLNA, DST, TKFC, DEF6, SECISBP2L, SUCO, PIGB, TUT7, NKD1, LRRFIP1, GLI1, SRSF12, BICDL2,
MCOLN2, SSH2, MEPCE, PI4KA, SNX2, NOS3, ZC3HAV1, CLK3, KCNJ16, HUWE1, ERCC6L2, KCNMB4, TFAP2A, PHF3, DMXL1, KCNK3, RIPK1, CCDC80, PRKD3, DONSON, SHROOM3, ATXN1, RELA, KANK1, HPS5,
SOWAHB, UBE2T, TOP2B, ARHGAP45, EI24, P4HA1, ATL2, AURKC, PML, SNRK, PCNT, SUN2, RPL34, NEO1, PLEKHA3, SNX3, BEGAIN, MYO3A, ATF7-NPFF, RSF1, ZNF185, VPS13C, GUCA1B, DUOX1, PRR36,
PCLO, DLC1, CHD4, ANK3, TRPV1, HIVEP2, ARHGAP6, KCNA1, KMT2C, EPSTI1, TNNI3, SOX9, KRCC1, PRKAR2B, NUFIP2, ATXN1L, LEMD2, FBXO41, MEX3C, KNL1, CIT, KCNN2, TMEM163, ZFC3H1, MPHOSPH8,
DISP2, LIPE, MB21D2, WDR43, SON, PPP1R3A, PPP1R1B, ZC3H13, RBM15, PHLPP2, ESR2, CEP128, MATR3, KIF2C, GRIN1, CIC, GPR161, LARP1, UBE2O, PHC3, MAP4K1, MAP3K2, GRK7, BICC1, TAL1,
TNS3, LAG3, TRPM7, SUGP2, BRD2, PRAM1, ADRB1, ABCB1, MPIG6B, USP13, ATR, EZH2, CDC26, MUC16, SMARCC2, UHRF1, ARHGAP19, JPT1, TBX15, WDFY3, MINK1, CEP170B, INF2, ARHGEF17, TAGAP,
ADRB2, FAM91A1, USP40, PAK3, CDCA7, MYO9B, GABRB1, TDRP, PPP1R1A, MALT1, CDK16, DRD3, CDR2L, MAST4, CEP170, SLC14A2, ZBTB46, NFATC4, ASH1L, POLR1F, NCF1, PPP2R5C, CHRND, AKAP12, SMARCC1,
AGAP2, LYST, DLGAP4, CHKB, VASP, ATP2B1, TCF20, JPH3, CAMKK1, SARM1, SEC23A, PRKD2, PIKFYVE, KIF1C, PANK2, PDE4A, MYO18A, TP53RK, CDKN1B, ARHGAP23, GRWD1, CDK17, GOLGA5, SUPT16H, DYNC1H1,
GRM7, SIPA1L3, PYGB, CASP9, PLXNB1, INTS3, GNA12, EIF4B, CCDC86, BTK, SAP30L, ZBTB11, MAP7D1, LDB1, AKAP9, ZNF512B, MAP3K11, SLAIN2, OPTN, SELENON, ATRX, DMXL2, CDC27, RARA, TULP4,
NCOR1, RIMS1, SCAP, SNX4, SBSPON, MYO10, EMSY, ARAP3, KDM5C, ANKRD33B, MAPKAP1, FAM219A, DEPDC5, MAGED2, PPP1R12C, FGD1, CGB8, PRDM1, PDCD4, TFRC, MARK1, BMAL1, NLRP3, GRIN2B, PPHLN1,
SCRIB, ATP6V0A2, ARHGAP20, PIK3R5, PHACTR4, FRMD4B, PABIR1, TUSC2, CHERP, PALM2AKAP2, CD74, LASP1, PRDM2, NCK1, KMT2B, NFATC2, TMEM131, DGAT1, TCOF1, LARP7, ERBB2, LYL1, SRGAP3, RPS6, ZFP91,
DENND6A, SAP30, CABLES2, MAP3K12, IQGAP2, PLIN1, PPP1R13L, PPP2R5D, ZCCHC17, GRAMD1B, GAS7, CHD2, SACK1G, TMEM217, EP400, XAF1, RECQL4, HEATR3, ABLIM1, ARHGEF2, LRRC4C, SIPA1L1, TBX18, MYBBP1A, RUVBL2,
BRAF, ARHGEF7, IRF2BP1, TRPS1, GABRB3, KMT2D, PPP1R1C, BCR, PIP5K1B, PRM2, ZNF212, DGKZ, PIGX, APOBEC3B, MAGI1, CGNL1, UQCRC1, GLCCI1, POLR3C, SH3PXD2A, PKP1, TPH2, RIMS2, ING5, IER2,
PRKDC, ARHGAP26, FRMD8, PCNX1, IL1A, EXOSC2, RNF8, CCDC120, SOWAHA, SACK1B, PRICKLE3, TNIK, RIF1, NAV1, PPP1R16B, PFKFB3, MYO1E, MRPL17, ALKBH5, ASXL2, HNRNPA0, WNK4, SH3RF1, MIDEAS, PYGM,
MKI67, NCOR2, APAF1, MSL2, NET1, OPRM1, KDM2B, SGPP1, UBA1, CREBZF, PDE4D, RPL13, RNF157, PELI1, DSN1, SF1, BAG6, FBF1, PLK1, SNAI1, MELTF, POLR1E, CDK14, IKZF2, FKBP15,
ZNF609, CCNY, SPECC1L, RGCC, MARK3, VTN, EYA1, MYO1F, TEX2, AFAP1L2, DAPK1, TMEM214, MBOAT2, RYR2, SRCAP, CWC22, JAKMIP3, UCKL1, WWC3, IFT54, RTN4, NEBL, REM1, MLXIPL, CGB5,
SNX1, MIB2, CAAP1, EPS8L2, UBR5, PLPP7, WRNIP1, GANAB, CCDC88A, NGEF, ATOSB, PRR14L, ZNF518A, STRADA, SPEG, MYOM3, TASOR, SETD2, ASAP3, TBX21, CLK4, KNOP1, REM2, N4BP1, MTUS1,
OSBPL5, SCLT1, EPS8L1, SORBS2, PNN, RRAD, ARID4B, PYGO2, PPM1H, THEMIS2, CREB1, IRF2BP2, CDC25A, SASH1, TMEM40, AURKB, ROCK2, SRRM1, FRAT1, KCTD8, CDC25B, SSH3, SOS1, ARHGAP11A, NOP2
